GO term: epinephrine secretion
Species: Mus musculus
Database: Gene Ontology annotations
Description: The regulated release of epinephrine by a cell. Epinephrine is a catecholamine hormone secreted by the adrenal medulla and a neurotransmitter, released by certain neurons and active in the central nervous system.
Identifier: GO:0048242
Synonyms: adrenaline secretion
Parent terms: is a catecholamine secretion
Aspect: biological process
Evidence codes: IBA biological aspect of ancestor; IMP mutant phenotype

Genes annotated directly (2):
- Ly6e (lymphocyte antigen 6 family member E): acts upstream of or within, IMP (occurs in adrenal gland) PMID:11784869
- Vip (vasoactive intestinal polypeptide): involved in, IBA
